GO term: renal artery morphogenesis
Species: Macaca mulatta
Database: Gene Ontology annotations
Description: The process in which the anatomical structure of a renal artery is generated and organized. Renal arteries supply the kidneys with blood.
Identifier: GO:0061441
Parent terms: is a artery morphogenesis; part of kidney vasculature morphogenesis
Aspect: biological process
Evidence codes: IEA electronic annotation

Genes annotated directly (1):
- PKD2 (polycystin 2, transient receptor potential cation channel): involved in, IEA
